NB1
Homo sapiens, Enrichr library DepMap WG CRISPR Screens Broad CellLines 2019

Set type: genes whose CRISPR knockout reduces the fitness of a cancer cell line
Resource: https://depmap.org/

Genes (398):
AAAS, ABCG1, ABT1, ACAD9, ACD, ACTR3, ADNP, ADSS2, AGBL4, AKR7A3, ALK, AMBRA1, AMD1, AMY2A, ANKRD17, ANP32E, APC, APC2, APOBEC1, ARF6, ARID1A, ARID3A, ARPC5, ARPP19, ARRDC1,
ARSB, ASCL1, ASF1B, ATIC, ATN1, ATP5F1A, ATP5PF, ATXN7L3, B3GAT2, BAMBI, BCL11A, BOLA2, BORCS8, BRAT1, BTBD17, BTF3, C10orf53, C11orf68, C12orf56, C16orf86, C19orf25, C3orf38, C8orf33, CA7, CAD,
CARM1, CARS2, CASC3, CASQ2, CASZ1, CCDC121, CCNL2, CCR5, CD2BP2, CDC20B, CDH15, CDIN1, CEBPA, CENPP, CEP55, CHKA, CHTF18, CIT, CLK2, CLUH, CNP, COA5, COA6, COIL, COPS9,
COQ5, COX11, COX16, COX4I1, COXFA4, CR1L, CRAMP1, CREBBP, CSH2, CTBP2, CTC1, CTNNBIP1, CWC25, CYB561D1, CYFIP1, DAXX, DCAF6, DCPS, DDN, DDX19B, DERL2, DGKE, DHRS4, DHX38, DLST,
DLX5, DMKN, DNAJA1, DNAJB6, DNM1, DOLPP1, DPPA3, DPPA5, DPY30, DSCC1, DUSP12, DUSP22, EED, EFEMP2, EIF3J, ELMO2, ELOA, EMSY, ENKD1, EP300, FAM120A2P, FBXW11, FNDC4, FOXRED1, FRG1,
FZR1, GATA3, GATC, GDF11, GGNBP2, GLRX3, GNAT1, GNG10, GNPNAT1, GOLGA6L10, GOLGA6L6, GPI, GPR61, GSTM4, H1-4, H2AC17, H2AC18, H2BC18, H4C15, HAND2, HAPLN2, HAX1, HNRNPA0, HNRNPA2B1, HNRNPH3,
HOXA11, HRK, HS1BP3, HS6ST1, HSD3B1, HSF4, HSPA8, IER3IP1, IFT172, IGSF3, ILK, IRS2, IRX5, JHY, KAT2A, KCNA10, KDSR, KHDC4, KHDRBS1, KIAA1143, KIF18B, KLF7, KLHDC8A, KPNA6, KRTAP15-1,
KRTCAP2, LAMTOR1, LBH, LCMT1, LCN10, LCN6, LDB1, LHX6, LINC02875, LRP8, LTB4R2, LYPD2, MAB21L1, MAP3K11, MAP6, MAPKAP1, MATR3, MBD3, MDC1, MED24, MEF2D, MEN1, METTL23, MIB1, MICOS13,
MIDN, MIGA2, MIMS1, MINDY1, MON2, MPHOSPH6, MPZL1, MRM2, MRPL1, MRPL22, MRPL23, MRPL37, MRPL44, MRPL46, MRPS18C, MRPS28, MT2A, MTRNR2L1, MYT1L, MZF1, NAA30, NACC1, NCOA4, NDUFA10, NDUFA9,
NDUFAF2, NDUFAF7, NDUFB9, NDUFC2, NDUFS1, NDUFS3, NDUFS8, NDUFV2, NFIB, NIPBL, NIPSNAP3B, NME3, NMNAT1, NOA1, NPIPA5, OGFOD1, OPA1, OR1E2, OR2A1, OR4A47, OR4N2, OR6C6, OST4, OVCA2, PACS1,
PAGR1, PAICS, PAXIP1, PBRM1, PCDHA4, PCGF1, PDCD6IP, PDE12, PGPEP1, PHKG1, PHOX2A, PIAS4, PIGH, PLA2G4D, PNISR, PNPLA2, POLE4, POLG, POLR1G, POTEC, PPM1D, PPM1G, PPME1, PPP1R14B, PPP1R3E,
PPP4R3A, PRAMEF5, PRKCE, PRUNE1, PSMD9, PTAR1, PTMA, PUS1, PYGM, RANBP3, RAP2A, RASGRP1, RBM34, RBM4, RBM4B, RBSN, RELA, REXO2, RHBDF1, RILPL2, RMND5A, RNASEH2A, RND1, RNF123, RNF181,
RPIA, RPL22L1, RPP25L, RPS10, RPUSD3, RPUSD4, RSAD1, RTKN, RUSC1, SATB1, SCNM1, SCO1, SCYL1, SDHAF1, SEPHS1, SERINC4, SET, SETD1B, SETD5, SLC25A22, SLC2A1, SLC30A9, SLC3A2, SLC4A1AP, SLC7A11,
SNAI2, SOX2, SOX9, SRD5A3, STK11, STN1, STRA13, STT3B, STUB1, SUCO, SUPT7L, TADA1, TADA2B, TAF12, TAF5L, TDP2, TFAP4, TGOLN2, TIMMDC1, TIPRL, TLK2, TLX2, TMED10, TPM2, TPM4,
TRIP12, TRMT61B, TSACC, TTLL11, TUSC2, UBE2O, UBE2Q1, UCHL5, UMPS, UNC5B, UQCC1, UQCC2, UQCC3, USH1G, USP17L5, USP21, UTP6, VCL, VPS26A, VPS37B, VPS37C, VPS45, VPS4A, VTI1B, VWA1,
WDR54, WDR83OS, WDR88, XPOT, YJEFN3, YTHDF2, ZBTB18, ZBTB39, ZBTB45, ZDHHC22, ZDHHC7, ZEB1, ZFPM1, ZFR, ZNF106, ZNF174, ZNF292, ZNF33B, ZNF469, ZNF512, ZNF536, ZNF638, ZSWIM8
